Set: Chrysoeriol CTD 00000330
Species: Homo sapiens
Database: Enrichr library DSigDB
Set type: genes related to a drug: targets, kinase assay hits, perturbation signatures and literature links
Resource: http://tanlab.ucdenver.edu/DSigDB/DSigDBv1.0/

Genes (12):
- ABCC1 (ATP binding cassette subfamily C member 1 (ABCC1 blood group))
- AHR (aryl hydrocarbon receptor)
- CYP1A1 (cytochrome P450 family 1 subfamily A member 1)
- CYP1A2 (cytochrome P450 family 1 subfamily A member 2)
- CYP1B1 (cytochrome P450 family 1 subfamily B member 1)
- GSK3A (glycogen synthase kinase 3 alpha)
- IL1B (interleukin 1 beta)
- MTNR1A (melatonin receptor 1A)
- MTNR1B (melatonin receptor 1B)
- NQO2 (N-ribosyldihydronicotinamide:quinone dehydrogenase 2)
- SENP8 (SUMO peptidase family member, NEDD8 specific)
- TDP1 (tyrosyl-DNA phosphodiesterase 1)
